# NONHSAG053227

Organism: Homo sapiens
Source: miEAA, NPInter mature

microRNAs (7):
hsa-miR-376b-3p, hsa-miR-376a-3p, hsa-miR-144-3p, hsa-miR-3129-5p, hsa-miR-199b-5p, hsa-miR-582-3p, hsa-miR-199a-5p
